Organism: Homo sapiens
Source: Rat Genome Database Pathway Ontology annotations
Evidence codes: TAS traceable author statement

Genes annotated directly (7):
- CYP1A2 (cytochrome P450 family 1 subfamily A member 2): TAS PMID:22170007
- CYP3A5 (cytochrome P450 family 3 subfamily A member 5): TAS PMID:22170007
- UGT1A1 (UDP glucuronosyltransferase family 1 member A1): TAS PMID:22170007
- CYP3A4 (cytochrome P450 family 3 subfamily A member 4): TAS PMID:22170007
- CYP2C19 (cytochrome P450 family 2 subfamily C member 19): TAS PMID:22170007
- SLCO1B1 (solute carrier organic anion transporter family member 1B1): TAS PMID:22170007
- ABCB1 (ATP binding cassette subfamily B member 1): TAS PMID:22170007

Pathway: axitinib pharmacokinetics pathway
The pathway of processing - absorption, distribution, metabolism or elimination - of axitinib, a receptor tyrosine kinase inhibitor used in the treatment of renal cell carcinoma and other tumors. Axitinib is a selective second generation inhibitor of vascular endothelial growth factor receptors 1, 2 and 3. Genetic variations can result in changes in the availability of the drug.
Identifier: PW:0001124
Parent terms: is a axitinib drug pathway
